# positive regulation of miRNA transcription

Organism: Canis lupus familiaris
Source: Gene Ontology annotations
Aspect: biological process
Evidence codes: IBA biological aspect of ancestor; IEA electronic annotation

Any process that activates or increases the frequency, rate or extent of microRNA (miRNA) gene transcription.

Genes annotated directly (1):
- GATA2 (GATA binding protein 2): involved in, IBA; IEA

Genes annotated directly: involved in, IEA (30):
- ATOH8 (atonal bHLH transcription factor 8)
- BMP4 (bone morphogenetic protein 4)
- BMPR1A (bone morphogenetic protein receptor type 1A)
- EGFR (epidermal growth factor receptor)
- EGR1 (early growth response 1)
- FOS (Fos proto-oncogene, AP-1 transcription factor subunit)
- FOSL1 (FOS like 1, AP-1 transcription factor subunit)
- FOXO3 (forkhead box O3)
- GATA3 (GATA binding protein 3)
- GATA4 (GATA binding protein 4)
- GNL3 (G protein nucleolar 3)
- HIF1A (hypoxia inducible factor 1 subunit alpha)
- IL6 (interleukin 6)
- JUN (Jun proto-oncogene, AP-1 transcription factor subunit)
- MRTFB (myocardin related transcription factor B)
- MYOCD (myocardin)
- NGFR (nerve growth factor receptor)
- NOTCH2 (notch receptor 2)
- NOTCH3 (notch receptor 3)
- NR3C1 (nuclear receptor subfamily 3 group C member 1)
- RELA (RELA proto-oncogene, NF-kB subunit)
- SMAD4 (SMAD family member 4)
- SMAD6 (SMAD family member 6)
- SPI1 (Spi-1 proto-oncogene)
- SRF (serum response factor)
- STAT3 (signal transducer and activator of transcription 3)
- TERT (telomerase reverse transcriptase)
- TGFB1 (transforming growth factor beta 1)
- TGFB2 (transforming growth factor beta 2)
- WT1 (WT1 transcription factor)

Identifier: GO:1902895
Synonyms: positive regulation of microRNA gene transcription; positive regulation of pri-miRNA gene transcription; positive regulation of pri-miRNA transcription by RNA polymerase II; positive regulation of pri-miRNA transcription from RNA polymerase II promoter; positive regulation of primary miRNA gene transcription; up regulation of pri-miRNA transcription from RNA polymerase II promoter
Parent terms: is a positive regulation of DNA-templated transcription; is a regulation of miRNA transcription; is a positive regulation of miRNA metabolic process
Regulates: positively regulates miRNA transcription
